Organism: Rattus norvegicus
Source: Gene Ontology annotations
Aspect: molecular function
Evidence codes: IBA biological aspect of ancestor; IEA electronic annotation; ISO sequence orthology; ISS sequence or structural similarity; TAS traceable author statement

Genes annotated directly (9):
- Bptf (bromodomain PHD finger transcription factor): contributes to, IEA; ISO
- Cdk7 (cyclin-dependent kinase 7): enables, ISS; ISO
- Chd6 (chromodomain helicase DNA binding protein 6): enables, ISS; ISO
- Dmc1 (DNA meiotic recombinase 1): enables, IEA; IBA; ISO
- Ighmbp2 (immunoglobulin mu DNA binding protein 2): enables, ISS; ISO
- Mcm7 (minichromosome maintenance complex component 7): enables, TAS PMID:12677008
- Rbbp4 (RB binding protein 4, chromatin remodeling factor): contributes to, ISO
- Rbbp4l1 (RB binding protein 4, chromatin remodeling factor like 1): contributes to, ISO
- Smarca1 (SNF2 related chromatin remodeling ATPase 1): contributes to, ISO

Genes annotated directly: enables, IEA; ISO (12):
Ttf2 Rfc3 Smarcal1 Rad54l Blm Ino80 Btaf1 Ercc6 Msh6 Xrcc6 Dhx36 Rad54b

Genes annotated directly: enables, IEA (4):
Chd8, Ruvbl1, Ruvbl2, Rad51

Genes annotated directly: enables, ISO (8):
Ddx11 Hltf Smarca4 Top2a Rad51d Msh2 Rad51b Xrcc5

Further genes annotated to more specific terms (92):
- Anxa1 (annexin A1)
- Arid1a (AT-rich interaction domain 1A)
- Arid2 (AT-rich interaction domain 2)
- Ascc3 (activating signal cointegrator 1 complex subunit 3)
- Atad5 (ATPase family, AAA domain containing 5)
- Atrx (ATRX, chromatin remodeler)
- Brip1 (BRCA1 interacting DNA helicase 1)
- Cecr2 (CECR2, histone acetyl-lysine reader)
- Chd1l (chromodomain helicase DNA binding protein 1-like)
- Chd3 (chromodomain helicase DNA binding protein 3)
- Chd4 (chromodomain helicase DNA binding protein 4)
- Chd5 (chromodomain helicase DNA binding protein 5)
- Chd7 (chromodomain helicase DNA binding protein 7)
- Chtf18 (chromosome transmission fidelity factor 18)
- Chtf8 (chromosome transmission fidelity factor 8)
- Daxx (death-domain associated protein)
- Ddx1 (DEAD-box helicase 1)
- Ddx3x (DEAD-box helicase 3, X-linked)
- Dhx30 (DExH-box helicase 30)
- Dhx9 (DExH-box helicase 9)
- Dna2 (DNA replication helicase/nuclease 2)
- Dscc1 (DNA replication and sister chromatid cohesion 1)
- ENSRNOG00000068893
- Ercc2 (ERCC excision repair 2, TFIIH core complex helicase subunit)
- Ercc3 (ERCC excision repair 3, TFIIH core complex helicase subunit)
- Ercc6l (ERCC excision repair 6 like, spindle assembly checkpoint helicase)
- Fancm (FA complementation group M)
- Fbh1 (F-box DNA helicase 1)
- G3bp1 (G3BP stress granule assembly factor 1)
- Helb (DNA helicase B)
- Hells (helicase, lymphoid specific)
- Helq (helicase, POLQ-like)
- Helz2 (helicase with zinc finger 2)
- Hfm1 (helicase for meiosis 1)
- Mcm2 (minichromosome maintenance complex component 2)
- Mcm3 (minichromosome maintenance complex component 3)
- Mcm4 (minichromosome maintenance complex component 4)
- Mcm5 (minichromosome maintenance complex component 5)
- Mcm6 (minichromosome maintenance complex component 6)
- Mcm8 (minichromosome maintenance 8 homologous recombination repair factor)
- Mcm9 (minichromosome maintenance 9 homologous recombination repair factor)
- Mlh1 (mutL homolog 1)
- Mlh3 (mutL homolog 3)
- Morc2 (MORC family CW-type zinc finger 2)
- Mre11 (MRE11 double strand break repair nuclease)
- Msh3 (mutS homolog 3)
- Msh4 (mutS homolog 4)
- Msh5 (mutS homolog 5)
- Myd88 (MYD88, innate immune signal transduction adaptor)
- Nav2 (neuron navigator 2)
- Pif1 (PIF1 5'-to-3' DNA helicase)
- Pms1 (PMS1 homolog 1, mismatch repair system component)
- Pms2 (PMS1 homolog 2, mismatch repair system component)
- Polq (DNA polymerase theta)
- Rad17 (RAD17 checkpoint clamp loader component)
- Rad50 (RAD50 double strand break repair protein)
- Rad51c (RAD51 paralog C)
- Rad54l2 (RAD54 like 2)
- Recql (RecQ like helicase)
- Recql4 (RecQ like helicase 4)
- Recql5 (RecQ like helicase 5)
- Rfc1 (replication factor C subunit 1)
- Rfc2 (replication factor C subunit 2)
- Rfc4 (replication factor C subunit 4)
- Rfc5 (replication factor C subunit 5)
- Rsf1 (remodeling and spacing factor 1)
- Rtel1 (regulator of telomere elongation helicase 1)
- Setx (senataxin)
- Slc25a16 (solute carrier family 25 member 16)
- Smarca5 (SNF2 related chromatin remodeling ATPase 5)
- Smarcad1 (SNF2 related chromatin remodeling ATPase with DExD box 1)
- Smarcb1 (SWI/SNF related BAF chromatin remodeling complex subunit B1)
- Smarcc1 (SWI/SNF related BAF chromatin remodeling complex subunit C1)
- Smarcc2 (SWI/SNF related BAF chromatin remodeling complex subunit C2)
- Smarcd1 (SWI/SNF related BAF chromatin remodeling complex subunit D1)
- Smarcd2 (SWI/SNF related BAF chromatin remodeling complex subunit D2)
- Smarcd3 (SWI/SNF related BAF chromatin remodeling complex subunit D3)
- Smarce1 (SWI/SNF related BAF chromatin remodeling complex subunit E1)
- Spo11 (SPO11 initiator of meiotic double strand breaks)
- Srcap (Snf2-related CREBBP activator protein)
- Supv3l1 (Suv3 like RNA helicase)
- Top2b (DNA topoisomerase II beta)
- Tp53 (tumor protein p53)
- Twnk (twinkle mtDNA helicase)
- Upf1 (UPF1, RNA helicase and ATPase)
- Wapl (WAPL cohesin release factor)
- Wrn (WRN RecQ like helicase)
- Wrnip1 (WRN helicase interacting protein 1)
- Xrcc2 (X-ray repair cross complementing 2)
- Xrcc3 (X-ray repair cross complementing 3)
- Zgrf1 (zinc finger, GRF-type containing 1)
- Zranb3 (zinc finger RANBP2-type containing 3)

GO term: ATP-dependent activity, acting on DNA
Catalytic activity that acts to modify DNA, driven by ATP hydrolysis.
Identifier: GO:0008094
Synonyms: adenosinetriphosphatase (DNA-dependent); ATPase activity, acting on DNA; ATPase, acting on DNA; DNA dependent ATPase activity; DNA-dependent adenosinetriphosphatase activity; DNA-dependent ATPase activity
Parent terms: is a catalytic activity, acting on DNA; is a ATP-dependent activity
Child terms with annotated genes: DNA helicase activity (61); DNA clamp loader activity (9); DNA topoisomerase type II (double strand cut, ATP-hydrolyzing) activity (3); DNA translocase activity (4); DNA/RNA helicase activity (7); ATP-dependent DNA/DNA annealing activity (5); DNA clamp unloader activity (2); ATP-dependent protein-DNA unloader activity (1); ATP-dependent chromatin remodeler activity (31); ATP-dependent DNA damage sensor activity (17)
